Organism: Homo sapiens
Source: Harmonizome dataset Pathway Commons Protein-Protein Interactions
Set type: interacting protein
Association: protein-protein associations from low-throughput or high-throughput protein-protein interaction data
Measurement: association by data aggregation

Genes (246):
A1BG, A2M, ABCA13, ADCY8, ADRA1B, AGA, AHSG, ALB, AMBP, AMPD3, AP1M1, AP4E1, APCS, APOA1, APOA4, APOA5, APOB, APOC1, APOC2, APOC3, APOD, APOE, APOF, APOM, ASPM,
ATM, ATP2A2, BBC3, C1R, C1S, C3, C4A, C4BPA, C4BPB, C6, C9, CABLES1, CACNA1I, CAMTA1, CANX, CAPNS1, CD5L, CDC45, CDCP1, CDH1, CEP44, CFB, CFD, CFH, CFTR,
CHKB, CLCA1, CLCA2, CLINT1, CLTCL1, CLU, CNOT1, COL6A6, CP, CRB1, CREB3, CROT, CST3, DCC, DCD, DDB1, DERL1, DGAT1, DGKG, DICER1, DMD, DNA2, DUOX1, ELOB, EPYC,
ETF1, EXO1, EXOC6, F2, F7, FGA, FGB, FGG, FN1, GABBR1, GARIN5B, GC, GCC2, GCN1, GFAP, GJC2, GNA11, GRAP2, GRN, GSN, HAX1, HBA2, HCLS1, HNF1A, HNF4A,
HP, HPR, HPX, HRG, HSPA1B, HSPA7, HSPA9, HSPB1, HSPG2, IGDCC4, IGFALS, IGHG1, IGHG2, IGKC, IGLC2, IGLL5, ITGA2, ITGB5, ITIH1, ITIH2, ITIH4, JARID2, KCNMA1, KIAA0232, KIAA0753,
KIRREL1, KLC1, KLK3, KNG1, KPNB1, KRT1, KRT10, KRT13, KRT14, KRT16, KRT5, KRT6A, KRT6B, KRT9, LAT, LBP, LCAT, LDB3, LDLR, LIMA1, LIN7C, LPL, LRP1, LRP10, LRP12,
LRP2, LRP8, LUM, MIA2, MTTP, MYL4, MYLK3, NAXE, NCOA3, NLRC4, NPHS1, OBSL1, OPTN, OR2T6, OR3A2, OR8D2, ORM2, P4HB, PALB2, PCDH1, PCED1B, PCMT1, PDE4B, PDZRN4, PEG3,
PF4V1, PHC3, PLA2G4F, PLAG1, PLG, PLTP, PON1, PON3, PPBP, PRKDC, PROS1, PRSS1, PRSS3, PRSS3P2, PSAP, QTRT2, RANBP2, RANBP3, RESF1, RLF, RYK, RYR2, SAA2, SAA4, SACS,
SAR1B, SCAF1, SCARB1, SCN5A, SDC1, SEC61A1, SERPINA1, SERPIND1, SERPING1, SETX, SGO2, SH3BP5, SHBG, SLA2, SLC1A5, SLC25A13, SLC9A8, SNHG32, SORBS3, SPAST, SPATA31A7, SPTLC2, SQOR, ST13, THRAP3,
TIAM1, TJP1, TJP3, TLN2, TMOD3, TPM3, TRAPPC11, TRIM33, TSC22D1, TTN, TTPAL, TTR, UBE2L3, VKORC1, VTN, WFS1, WSB1, XPNPEP3, XPO1, ZNF232, ZNF292

Gene list: APOA2
apolipoprotein A-II. This gene encodes apolipoprotein (apo-) A-II, which is the second most abundant protein of the high density lipoprotein particles. The protein is found in plasma as a monomer, homodimer, or heterodimer with apolipoprotein D. Defects in this gene may result in apolipoprotein A-II deficiency or hypercholesterolemia. [provided by RefSeq, Jul 2008] (NCBI Entrez Gene Database, 336)
Link: http://www.ncbi.nlm.nih.gov/gene/336
